Disease: congenital myasthenic syndrome 13
Species: Danio rerio
Database: Alliance of Genome Resources disease annotations
Description: A congenital myasthenic syndrome characterized by autosomal recessive inheritance of proximal muscle weakness, decremental response to repeated nerve stimulation in EMG studies, and favorable response to acetylcholinesterase inhibitors that has material basis in compound heterozygous mutation in the DPAGT1 gene on chromosome 11q23.
Identifier: DOID:0110676
Synonyms: CMS13; CMSTA2; congenital myasthenic syndrome 13 with tubular aggregates; congenital myasthenic syndrome with tubular aggregates 2
Parent terms: is a autosomal recessive disease; is a congenital myasthenic syndrome
Evidence codes: IEA electronic annotation

Associated genes (1):
- dpagt1 (dolichyl-phosphate N-acetylglucosaminephosphotransferase 1): implicated via orthology, IEA based on DPAGT1 (Hsa)
